GO term: uropod
Species: Dictyostelium discoideum
Database: Gene Ontology annotations
Description: A membrane projection with related cytoskeletal components at the trailing edge of a cell in the process of migrating or being activated, found on the opposite side of the cell from the leading edge or immunological synapse, respectively.
Identifier: GO:0001931
Synonyms: uropodium
Parent terms: is a plasma membrane bounded cell projection; part of cell trailing edge
Child terms with annotated genes: uropod membrane (1)
Aspect: cellular component
Evidence codes: IDA direct assay; IEA electronic annotation

Genes annotated directly (5):
- pakD (PAKA subfamily protein kinase): located in, IDA (existence overlaps response to starvation) PMID:24243792
- pten (3-phosphatidylinositol 3-phosphatase): is active in, IDA PMID:19515202
- mhcA (myosin II heavy chain): is active in, IDA PMID:17126332
- pakA (PAKA subfamily protein kinase): is active in, IDA (existence overlaps chemotaxis to cAMP) PMID:11389841
- acaA (adenylate cyclase): located in, IEA
